# Signaling By FGFR3 R-HSA-5654741

Organism: Homo sapiens
Source: Enrichr library Reactome 2022
Set type: genes taking part in a curated pathway
Resource: https://reactome.org/download-data

Genes (39):
FGF13, SPRY2, FGF16, BRAF, PIK3R1, PIK3CA, FGF9, MKNK1, FGF1, RPS27A, UBB, FGF5, CBL, HRAS, PPP2R1A, PTPN11, SOS1, PLCG1, FGFR3, UBC, PPP2CB, SRC, FGF4, GALNT3, NRAS,
GRB2, MAPK1, FRS3, FGF20, PPP2CA, FGF8, FRS2, MAPK3, PIGU, FGF17, UBA52, FGF18, FGF23, SHC1
